GO term: positive regulation of endothelin production
Species: Mus musculus
Database: Gene Ontology annotations
Description: Any process that activates or increases the frequency, rate or extent of endothelin production.
Identifier: GO:1904472
Synonyms: up regulation of endothelin secretion; up-regulation of endothelin secretion; upregulation of endothelin secretion
Parent terms: is a positive regulation of cytokine production; is a regulation of endothelin production
Regulates: positively regulates endothelin production
Aspect: biological process
Evidence codes: IEA electronic annotation; IGI genetic interaction; ISO sequence orthology

Genes annotated directly (3):
- Ager (advanced glycosylation end product-specific receptor): involved in, IGI with UniProtKB:P05067-PRO_0000000093, App PMID:12808450
- Sulf2 (sulfatase 2): involved in, ISO; IEA
- App (amyloid beta precursor protein): involved in, ISO
